Organism: Mus musculus
Source: Mouse Genome Informatics, Mammalian Phenotype annotations of single-gene genotypes

Genes whose perturbation gives this phenotype (9):
- Mirc13: Mirc13<tm1.1Mtm>/Mirc13<tm1.1Mtm> PMID:29093267
- Nipal4 (NIPA-like domain containing 4): Nipal4<tm1Akih>/Nipal4<tm1Akih> PMID:29174370
- Creld2 (cysteine-rich with EGF-like domains 2): Creld2<tm1.1Emass>/Creld2<tm1.1Emass> PMID:34549824
- Ces2a (carboxylesterase 2A): Ces2a<tm1(KOMP)Vlcg>/Ces2a<tm1(KOMP)Vlcg> PMID:37059417
- Ormdl3 (ORM1-like 3 (S. cerevisiae)): Ormdl3<em1Pdra>/Ormdl3<em1Pdra> PMID:33643282
- Slc25a48 (solute carrier family 25, member 48): Slc25a48<em1(IMPC)J>/Slc25a48<em1(IMPC)J> PMID:39111307
- Bbs2 (Bardet-Biedl syndrome 2): Bbs2<tm1.1Huss>/Bbs2<tm1.1Huss> PMID:32620959
- Asah1 (N-acylsphingosine amidohydrolase 1): Asah1<tm1.2Geno>/Asah1<tm1.2Geno> PMID:29908121
- Npc1 (NPC intracellular cholesterol transporter 1): Npc1<m1N>/Npc1<m1N> PMID:26019327; Npc1<tm1.1Dso>/Npc1<tm1.1Dso> PMID:26019327; Npc1<tm1Tacf>/Npc1<tm1Tacf> PMID:28167839; 1 more

Phenotype: increased ceramide level
increased concentrations of ceramide
Identifier: MP:0020582
Synonyms: elevated ceramide level
Parent terms: is a abnormal ceramide level
